Organism: Danio rerio
Source: Alliance of Genome Resources disease annotations
Evidence codes: IEA electronic annotation

Associated genes (3):
- ccbe1 (collagen and calcium binding EGF domains 1): implicated via orthology, IEA based on CCBE1 (Hsa)
- adamts3 (ADAM metallopeptidase with thrombospondin type 1 motif, 3): implicated via orthology, IEA based on ADAMTS3 (Hsa)
- fat4 (FAT atypical cadherin 4): implicated via orthology, IEA based on FAT4 (Hsa)

Disease: Hennekam syndrome
A lymphatic system disease characterized by he presence of intestinal lymphangiectasia, mental retardation, and characteristic facial anomalies. It is inherited in an autosomal recessive pattern. Most individuals with Hennekam syndrome have characteristic facial abnormalities, such as a flat face with accompanying puffy eyelids and hypertelorism; the nasal bridge is typically flat and the ears are typically small. Congenital extremity and genital lymphedema is present in most patients.
Identifier: DOID:0060366
Synonyms: generalized lymphatic dysplasia; Hennekam Lymphangiectasia Lymphedema Syndrome; Lymphangiectasies and lymphedema Hennekam type; lymphedema-lymphangiectasia-intellectual disability syndrome; lymphedem-lymphangiectasia-intellectual disability syndrome
Parent terms: is a syndrome; is a lymphedema; is a lymphatic system disease; is a Intestinal Lymphangiectasis; is a Craniofacial Abnormalities
